CTP binding
Danio rerio, Gene Ontology annotations

Binding to CTP, cytidine 5'-triphosphate.

Identifier: GO:0002135
Parent terms: is a pyrimidine ribonucleotide binding; is a anion binding
Aspect: molecular function
Evidence codes: IDA direct assay

Genes annotated directly (1):
- p2rx4a (purinergic receptor P2X, ligand-gated ion channel, 4a): enables, IDA PMID:28332633
